# Sparse scalp hair

Organism: Homo sapiens
Source: Enrichr library DisGeNET
Set type: genes associated with a disease
Resource: https://www.disgenet.org

Genes (61):
PLK4, ACD, OCRL, RIN2, NECTIN4, RTEL1, CBS, ITGB6, KANK2, TP63, KAT6B, KRT25, CEP152, ARID1B, TINF2, KRT17, SOX18, RBBP8, RNU4ATAC, CENPE, ITGA3, EDARADD, CDH3, HR, B4GALT7,
SMARCE1, HDAC8, NHP2, EXT1, ZBTB20, DKC1, VAC14, HDAC4, JUP, GJB6, SMARCA2, EPS8L3, B3GALT6, FAS, SHOC2, LIG4, TERT, AHSG, ATRIP, LMNA, HLA-DRA, PCNT, PARN, ATR, SMARCB1,
TRPS1, UBR1, FIG4, PRKD1, CPAP, PTPN22, NSUN2, WRN, NOP10, TRAIP, SPINK5
